Organism: Homo sapiens
Source: Harmonizome dataset DISEASES Text-mining Gene-Disease Association Evidence Scores
Set type: disease
Association: gene-disease associations from automated text-mining of biomedical literature
Measurement: association by text-mining

Genes (31):
- CD40LG (CD40 ligand)
- CD40 (CD40 molecule)
- AICDA (activation induced cytidine deaminase)
- SH2D1A (SH2 domain containing 1A)
- CD79A (CD79a molecule)
- CD4 (CD4 molecule)
- UNG (uracil DNA glycosylase)
- CD3G (CD3 gamma subunit of T-cell receptor complex)
- BTK (Bruton tyrosine kinase)
- CD27 (CD27 molecule)
- RNF31 (ring finger protein 31)
- IKBKG (inhibitor of nuclear factor kappa B kinase regulatory subunit gamma)
- IRF8 (interferon regulatory factor 8)
- LAMP3 (lysosome associated membrane protein 3)
- CD86 (CD86 molecule)
- TFEB (transcription factor EB)
- ZNF77 (zinc finger protein 77)
- IL12RB1 (interleukin 12 receptor subunit beta 1)
- IGLV7-43 (immunoglobulin lambda variable 7-43)
- CD83 (CD83 molecule)
- CD80 (CD80 molecule)
- CD276 (CD276 molecule)
- HLA-C (major histocompatibility complex, class I, C)
- CYBB (cytochrome b-245 beta chain)
- VAV1 (vav guanine nucleotide exchange factor 1)
- TNF (tumor necrosis factor)
- CD69 (CD69 molecule)
- CLEC2B (C-type lectin domain family 2 member B)
- MBL2 (mannose binding lectin 2)
- TFE3 (transcription factor binding to IGHM enhancer 3)
- IGHV5-51 (immunoglobulin heavy variable 5-51)

Gene list: x-linked hyper igm syndrome
